Organism: Danio rerio
Source: Gene Ontology annotations
Aspect: biological process
Evidence codes: IBA biological aspect of ancestor; IEA electronic annotation

Genes annotated directly (1):
- pmt (phosphoethanolamine methyltransferase): involved in, IBA

Genes annotated directly: involved in, IEA (4):
- cept1a (choline/ethanolamine phosphotransferase 1a)
- cept1b (choline/ethanolamine phosphotransferase 1b)
- chpt1 (choline phosphotransferase 1)
- pcyt1bb (phosphate cytidylyltransferase 1B, choline b)

Further genes annotated to more specific terms (1):
- chka (choline kinase alpha)

GO term: phosphatidylcholine biosynthetic process
The chemical reactions and pathways resulting in the formation of phosphatidylcholines, any of a class of glycerophospholipids in which the phosphatidyl group is esterified to the hydroxyl group of choline.
Identifier: GO:0006656
Synonyms: phosphatidylcholine anabolism; phosphatidylcholine biosynthesis; phosphatidylcholine formation; phosphatidylcholine synthesis
Parent terms: is a phosphatidylcholine metabolic process; is a glycerophospholipid biosynthetic process
Child terms with annotated genes: CDP-choline pathway (2)
